4-aminobutyrate:2-oxoglutarate transaminase activity
Homo sapiens, Gene Ontology annotations

Catalysis of the reaction: 2-oxoglutarate + 4-aminobutanoate = L-glutamate + succinate semialdehyde.

Identifier: GO:0034386
Parent terms: is a transaminase activity
Aspect: molecular function
Evidence codes: IDA direct assay; IEA electronic annotation

Genes annotated directly (1):
- ABAT (4-aminobutyrate aminotransferase): contributes to, IDA PMID:15528998 | enables, IDA PMID:10407778; IEA
